microRNA set: positive regulation of male gonad development (GO:2000020)
Species: Homo sapiens
Database: miEAA, GO Annotations indirect mature

microRNAs (136):
hsa-let-7a-2-3p hsa-let-7b-5p hsa-let-7c-3p hsa-let-7g-3p hsa-miR-1-3p hsa-miR-101-3p hsa-miR-101-5p hsa-miR-103a-3p hsa-miR-105-5p hsa-miR-1236-3p hsa-miR-124-3p hsa-miR-1247-5p hsa-miR-1266-3p hsa-miR-1285-3p hsa-miR-1292-3p hsa-miR-1323 hsa-miR-136-5p hsa-miR-138-5p hsa-miR-140-5p hsa-miR-145-5p hsa-miR-155-3p hsa-miR-15a-5p hsa-miR-15b-5p hsa-miR-16-5p hsa-miR-181a-2-3p
hsa-miR-182-5p hsa-miR-1827 hsa-miR-192-5p hsa-miR-193a-5p hsa-miR-193b-3p hsa-miR-196a-3p hsa-miR-199a-5p hsa-miR-206 hsa-miR-212-3p hsa-miR-215-5p hsa-miR-2276-5p hsa-miR-302b-5p hsa-miR-302d-5p hsa-miR-3121-3p hsa-miR-3148 hsa-miR-3156-3p hsa-miR-3187-5p hsa-miR-3194-3p hsa-miR-329-3p hsa-miR-335-5p hsa-miR-338-5p hsa-miR-340-3p hsa-miR-3613-3p hsa-miR-362-3p hsa-miR-3685
hsa-miR-3714 hsa-miR-371a-5p hsa-miR-371b-5p hsa-miR-372-5p hsa-miR-373-5p hsa-miR-3910 hsa-miR-3929 hsa-miR-4252 hsa-miR-4301 hsa-miR-4445-3p hsa-miR-4470 hsa-miR-4478 hsa-miR-4635 hsa-miR-4637 hsa-miR-4649-3p hsa-miR-4691-5p hsa-miR-4722-5p hsa-miR-4742-3p hsa-miR-4755-3p hsa-miR-4793-3p hsa-miR-4793-5p hsa-miR-4796-3p hsa-miR-485-5p hsa-miR-489-3p hsa-miR-493-3p
hsa-miR-493-5p hsa-miR-495-3p hsa-miR-498-5p hsa-miR-5003-5p hsa-miR-5006-5p hsa-miR-500b-3p hsa-miR-506-3p hsa-miR-508-5p hsa-miR-515-5p hsa-miR-5189-5p hsa-miR-5196-3p hsa-miR-519e-5p hsa-miR-524-5p hsa-miR-526b-5p hsa-miR-532-3p hsa-miR-548aa hsa-miR-548al hsa-miR-548ap-3p hsa-miR-548as-3p hsa-miR-548at-3p hsa-miR-548ay-3p hsa-miR-548az-5p hsa-miR-548o-3p hsa-miR-548t-3p hsa-miR-548t-5p
hsa-miR-5691 hsa-miR-578 hsa-miR-590-3p hsa-miR-592 hsa-miR-612 hsa-miR-6126 hsa-miR-616-5p hsa-miR-642a-5p hsa-miR-6512-3p hsa-miR-661 hsa-miR-665 hsa-miR-6720-5p hsa-miR-6777-3p hsa-miR-6792-3p hsa-miR-6805-3p hsa-miR-6808-5p hsa-miR-6827-3p hsa-miR-6849-3p hsa-miR-6860 hsa-miR-6864-5p hsa-miR-6882-5p hsa-miR-6884-3p hsa-miR-6884-5p hsa-miR-6892-3p hsa-miR-6893-5p
hsa-miR-7152-5p hsa-miR-7159-3p hsa-miR-7160-5p hsa-miR-766-3p hsa-miR-7703 hsa-miR-8485 hsa-miR-877-3p hsa-miR-885-3p hsa-miR-891b hsa-miR-939-3p hsa-miR-940
